microRNA: mmu-miR-6338
Species: Mus musculus
Database: DIANA-TarBase v9

Targets supported by HITS-CLIP (1):
Lgals1
